Phenotype: resistance to chemicals: increased (praseodymium atom)
Species: Saccharomyces cerevisiae S288C
Database: Saccharomyces Genome Database phenotype annotations
Parent terms: is a resistance to chemicals: increased

Genes whose perturbation gives this phenotype (3):
- ALG8 (dolichyl-P-Glc:Glc1Man(9)GlcNAc(2)-PP-dolichol alpha-1,3-glucosyltransferase): null, homozygous diploid, systematic mutation set PMID:36188298
- APL4 (AP-1 complex subunit gamma): null, homozygous diploid, systematic mutation set PMID:36188298
- MRPL17 (mitochondrial 54S ribosomal protein mL46 MRPL17): null, homozygous diploid, systematic mutation set PMID:36188298
